# MHC class II protein binding, via antigen binding groove

Organism: Bos taurus
Source: Gene Ontology annotations
Aspect: molecular function
Evidence codes: IEA electronic annotation

Binding to the antigen binding groove of major histocompatibility complex class II molecules.

Genes annotated directly (1):
- CD74 (CD74 molecule): enables, IEA

Identifier: GO:0042658
Synonyms: major histocompatibility complex class II protein binding, via antigen binding groove
Parent terms: is a MHC class II protein binding; part of MHC class II protein complex binding
